negative regulation of small GTPase mediated signal transduction
Drosophila melanogaster, Gene Ontology annotations

Any process that stops, prevents, or reduces the frequency, rate or extent of small GTPase mediated signal transduction.

Identifier: GO:0051058
Synonyms: down regulation of small GTPase mediated signal transduction; down-regulation of small GTPase mediated signal transduction; downregulation of small GTPase mediated signal transduction; negative regulation of small GTPase-mediated signal transduction
Parent terms: is a regulation of small GTPase mediated signal transduction; is a negative regulation of intracellular signal transduction
Regulates: negatively regulates small GTPase-mediated signal transduction
Child terms with annotated genes: negative regulation of ARF protein signal transduction (1); negative regulation of Rho protein signal transduction (2); negative regulation of Ras protein signal transduction (4)
Aspect: biological process
Evidence codes: IBA biological aspect of ancestor; IDA direct assay; IMP mutant phenotype

Genes annotated directly (2):
- RhoGAP92B (Rho GTPase activating protein at 92B): involved in, IBA
- RapGAP1 (Rap GTPase activating protein 1): involved in, IMP PMID:15723799; IDA PMID:9356476

Further genes annotated to more specific terms (7):
alph, ArfGAP1, CG13293, cv-c, Lztr1, raskol, sty
